# atrial heart septal defect

Organism: Danio rerio
Source: Alliance of Genome Resources disease annotations
Evidence codes: IEA electronic annotation

A heart septal defect located in in the septum that separates the two atria of the heart.

Associated genes (14):
- gata4 (GATA binding protein 4): implicated via orthology, IEA based on GATA4 (Hsa)
- tbx2b (T-box transcription factor 2b): implicated via orthology, IEA based on TBX2 (Hsa)
- isl1a (ISL LIM homeobox 1a): implicated via orthology, IEA based on ISL1 (Hsa)
- myh6 (myosin, heavy chain 6, cardiac muscle, alpha): implicated via orthology, IEA based on MYH6 (Hsa)
- isl1b (ISL LIM homeobox 1b): implicated via orthology, IEA based on ISL1 (Hsa)
- nkx2-5 (NK2 homeobox 5): implicated via orthology, IEA based on NKX2-5 (Hsa)
- bmp4 (bone morphogenetic protein 4): implicated via orthology, IEA based on BMP4 (Hsa)
- tbx20 (T-box transcription factor 20): implicated via orthology, IEA based on TBX20 (Hsa)
- smyhc2 (slow myosin heavy chain 2): implicated via orthology, IEA based on MYH6 (Hsa)
- smyhc1 (slow myosin heavy chain 1): implicated via orthology, IEA based on MYH6 (Hsa)
- myh7 (myosin heavy chain 7): implicated via orthology, IEA based on MYH6 (Hsa)
- smyhc3 (slow myosin heavy chain 3): implicated via orthology, IEA based on MYH6 (Hsa)
- sos1 (son of sevenless homolog 1 (Drosophila)): implicated via orthology, IEA based on SOS1 (Hsa)
- tbx2a (T-box transcription factor 2a): implicated via orthology, IEA based on TBX2 (Hsa)

Further genes annotated to more specific terms (28):
- actc1a (actin alpha cardiac muscle 1a)
- actc1b (actin alpha cardiac muscle 1b)
- actc2 (actin, alpha, cardiac muscle 2)
- ccdc22 (CCC complex scaffolding subunit CCDC22)
- ccn1 (cellular communication network factor 1)
- cited2 (Cbp/p300 interacting transactivator with ED-rich tail 2)
- dnah9l (dynein, axonemal, heavy polypeptide 9 like)
- dpysl5a (dihydropyrimidinase like 5a)
- dpysl5b (dihydropyrimidinase like 5b)
- ephb4a (eph receptor B4a)
- ephb4b (eph receptor B4b)
- gata6 (GATA binding protein 6)
- glyr1 (glyoxylate reductase 1 homolog (Arabidopsis))
- ift172 (intraflagellar transport 172)
- mdfic (MyoD family inhibitor domain containing)
- mks1 (MKS transition zone complex subunit 1)
- nr1d2a (nuclear receptor subfamily 1, group D, member 2a)
- nr1d2b (nuclear receptor subfamily 1, group D, member 2b)
- ntf3 (neurotrophin 3)
- recql4 (RecQ helicase-like 4)
- sall4 (spalt-like transcription factor 4)
- si:dkey-233k19.3 (si:dkey-233k19.3)
- tbx5a (T-box transcription factor 5a)
- tbx5b (T-box transcription factor 5b)
- tll1 (tolloid-like 1)
- txnl4a (thioredoxin-like 4A)
- vps35l (VPS35 endosomal protein sorting factor like)
- washc5 (WASH complex subunit 5)

Identifier: DOID:1882
Synonyms: atrial septal defect; atrial septal defects; atrioseptal defect; auricular septal defect; congenital atrial septal defect; interatrial septal defect
Parent terms: is a heart septal defect
Child terms with annotated genes: atrioventricular septal defect (11); rapadilino syndrome (1); Holt-Oram syndrome (3); Ritscher-Schinzel syndrome (5); central conducting lymphatic anomaly (3); atrial heart septal defect 1 (2); atrial heart septal defect 2 (1); atrial heart septal defect 3 (5); atrial heart septal defect 4 (1); atrial heart septal defect 5 (3); atrial heart septal defect 6 (1); atrial heart septal defect 7 (1); atrial heart septal defect 8 (1); atrial heart septal defect 9 (1); Oculootofacial Dysplasia (1); Atrial Septal Defect with Atrioventricular Conduction Defects (1)
